Organism: Mus musculus
Source: singleCellBase
Tissue: Heart

Markers, PMID 32384695 (5):
Prc1 Mki67 Mis18bp1 Kif23 Top2a

Markers, PMID 30283141 (3):
Sln, Nppa, Myl7

Markers, PMID 32013057 (37):
Adgrl2, Aoah, Atad2, Atad5, Brip1, Cenpp, Cep192, Cit, Dab2, Depdc1b, Diaph3, E2f7, Ect2, Efcab11, Ezh2, Iqgap3, Kif11, Kif23, Kif4, Knl1, Lcorl, Lcp1, Lmnb1, Mki67, Mrc1,
Myo1e, Nrp2, Pola1, Prim2, Runx1, Slc9a9, Smc2, Smc4, Tmpo, Tnfrsf11a, Top2a, Tpx2

Markers, PMID 32384695 (5):
Nppa Myl4 Pam Sln Myl7

Markers, PMID 30127033 (1):
Tnnt2

Markers, PMID 30283141 (1):
Tnni3

Markers, PMID 31142541 (1):
- Tnni3 (troponin I, cardiac 3)

Markers, PMID 31216470 (1):
- Tnnt2 (troponin T2, cardiac)

Markers, PMID 31723062 (1):
- NA

Markers, PMID 31723062 (1):
NA

Markers, PMID 31723062 (1):
- NA

Markers, PMID 31723062 (32):
- 4930512H18Rik (RIKEN cDNA 4930512H18 gene)
- A930015D03Rik (RIKEN cDNA A930015D03 gene)
- Aak1 (AP2 associated kinase 1)
- Abcd3 (ATP-binding cassette, sub-family D member 3)
- Abhd18 (abhydrolase domain containing 18)
- Ablim1 (actin-binding LIM protein 1)
- Abtb2 (ankyrin repeat and BTB domain containing 2)
- Acacb (acetyl-Coenzyme A carboxylase beta)
- Acadm (acyl-Coenzyme A dehydrogenase, medium chain)
- Acat1 (acetyl-Coenzyme A acetyltransferase 1)
- Aco2 (aconitase 2, mitochondrial)
- Acot13 (acyl-CoA thioesterase 13)
- Acsl1 (acyl-CoA synthetase long-chain family member 1)
- Acss1 (acyl-CoA synthetase short-chain family member 1)
- Actn2 (actinin alpha 2)
- Acyp2 (acylphosphatase 2, muscle type)
- Adamts6 (ADAM metallopeptidase with thrombospondin type 1 motif 6)
- Adamtsl5 (ADAMTS-like 5)
- Adk (adenosine kinase)
- Adprhl1 (ADP-ribosylhydrolase like 1)
- Adra1a (adrenergic receptor, alpha 1a)
- Agl (amylo-1,6-glucosidase, 4-alpha-glucanotransferase)
- Agtr1a (angiotensin II receptor, type 1a)
- AI314180
- Akap6 (A kinase anchor protein 6)
- Alpk
- Alpk2 (alpha-kinase 2)
- Aopep (aminopeptidase O)
- Armh3 (armadillo-like helical domain containing 3)
- Dnaaf9 (dynein axonemal assembly factor 9)
- Oip5os1 (Opa interacting protein 5, opposite strand 1)
- Shld1 (shieldin complex subunit 1)

Markers, PMID 31723062 (39):
- Ano4 (anoctamin 4)
- Arhgap21 (Rho GTPase activating protein 21)
- Ank3 (ankyrin 3, epithelial)
- Actn2 (actinin alpha 2)
- Auts2 (autism susceptibility candidate 2)
- Adamts6 (ADAM metallopeptidase with thrombospondin type 1 motif 6)
- Art3 (ADP-ribosyltransferase 3)
- Atp1a1 (ATPase, Na+/K+ transporting, alpha 1 polypeptide)
- Casz1 (castor zinc finger 1)
- Ank2 (ankyrin 2, brain)
- Bmpr1a (bone morphogenetic protein receptor, type 1A)
- Cacnb2 (calcium channel, voltage-dependent, beta 2 subunit)
- Camk1d (calcium/calmodulin-dependent protein kinase ID)
- Abhd18 (abhydrolase domain containing 18)
- Ankrd1 (ankyrin repeat domain 1)
- Ccdc141 (coiled-coil domain containing 141)
- Cap2 (cyclase associated actin cytoskeleton regulatory protein 2)
- Akap6 (A kinase anchor protein 6)
- Angpt1 (angiopoietin 1)
- Casq2 (calsequestrin 2)
- Atp2a2 (ATPase, Ca++ transporting, cardiac muscle, slow twitch 2)
- Art1 (ADP-ribosyltransferase 1)
- Camk2d (calcium/calmodulin-dependent protein kinase II, delta)
- Asb2 (ankyrin repeat and SOCS box-containing 2)
- Tyr (tyrosinase)
- 9530026P05Rik (RIKEN cDNA 9530026P05 gene)
- Alpk2 (alpha-kinase 2)
- Adgrl2 (adhesion G protein-coupled receptor L2)
- Arfgef1 (ARF guanine nucleotide exchange factor 1)
- Acss1 (acyl-CoA synthetase short-chain family member 1)
- Arhgap31 (Rho GTPase activating protein 31)
- Adam19 (ADAM metallopeptidase domain 19)
- Aff2 (AF4/FMR2 family, member 2)
- Asb14 (ankyrin repeat and SOCS box-containing 14)
- Agl (amylo-1,6-glucosidase, 4-alpha-glucanotransferase)
- Ablim2 (actin-binding LIM protein 2)
- Actc1 (actin, alpha, cardiac muscle 1)
- Atcayos (ataxia, cerebellar, Cayman type, opposite strand)
- Adprhl1 (ADP-ribosylhydrolase like 1)

Markers, PMID 31723062 (37):
Asph, Atp1a1, Actn2, Oip5os1, Atp5mj, Acsl1, Acot13, Actc1, Ak1, Atp5f1d, Spaca7b, Adprhl1, Atp5, Art3, Aldoa, Atp5f1a, Atp1a2, Aco2, Art1, Micos13, Atp5f1b, Atp5pb, Acadl, Atp2a2, Acat1,
Acadvl, Asb2, Atp5mc1, Aqp1, Asxl2, Acadm, Atp5f1e, Atp5f1c, Tle5, Acaa2, Ankrd1, Adgrl4

Markers, PMID 32013057 (36):
Cyrib Ptprc Rnf180 Lcp1 Frmd4b Syk Aoah Mrc1 Ctsc Slc7a8 Zeb2 Pik3ap1 Slc9a9 Pstpip2 Cd163 Ly86 Dab2 Dock2 Myo1f z Spi1 Tbxas1 Runx1 Ptprj Epsti1
Tnfrsf11a Adgre1 Mctp1 Dclre1c Mtss1 Kcnip4 Cd86 Iqgap2 Ikzf1 Inpp5d Cmah

Markers, PMID 32220304 (1):
Myh6

Markers, PMID 32220304 (5):
- Atp5f1b (ATP synthase F1 subunit beta)
- Mb (myoglobin)
- Mdh2 (malate dehydrogenase 2, NAD (mitochondrial))
- Myh6 (myosin, heavy polypeptide 6, cardiac muscle, alpha)
- Sod2 (superoxide dismutase 2, mitochondrial)

Markers, PMID 32220304 (2):
Myh6, Ddc

Markers, PMID 32220304 (4):
- Ankrd1 (ankyrin repeat domain 1)
- Cd44 (CD44 antigen)
- Myh6 (myosin, heavy polypeptide 6, cardiac muscle, alpha)
- Xirp2 (xin actin-binding repeat containing 2)

Markers, PMID 32220304 (4):
- Myh6 (myosin, heavy polypeptide 6, cardiac muscle, alpha)
- Top2a (topoisomerase (DNA) II alpha)
- Knl1 (kinetochore scaffold 1)
- Lockd (lncRNA downstream of Cdkn1b)

Markers, PMID 32431172 (1):
Actc1

Cell type: Cardiomyocytes, Heart
Subtypes: Proliferative cardiomyocytes; Atrial cardiomyocytes; Cardiomyocytes(A); Cardiomyocytes(C); Cardiomyocytes(B); CM4; CM3; CM5; CM2
Papers: Integrative Cluster Analysis of Whole Hearts Reveals Proliferative Cardiomyocytes in Adult Mouse | Single-cell transcriptomics of 20 Mouse organs creates a Tabula Muris | Single-Nucleus Sequencing of an Entire Mammalian Heart: Cell Type Composition and Velocity | Identification of a multipotent Twist2-expressing cell population in the adult heart | Single cell expression analysis reveals anatomical and cell cycle-dependent transcriptional shifts during heart development
